BCL6B (BCL6B transcription repressor)
Homo sapiens, ChEA3 tissue library, brain

Content: genes co-expressed with the factor in samples of this tissue

Co-expressed genes (300):
CDH5 ECSCR CD93 ROBO4 CSF2RB ESM1 CLEC14A PECAM1 IL33R OR52E5 VWF HNRNPMP2 TIE1 SRGN FABP4 SLC25A20P1 ACVRL1 OR5BA1P BMX CARD16 RP11-568J23.7 EDN1 FCGR2A GIMAP6 MYCT1
HOXA10-HOXA9 GIMAP3P EFEMP1 FGF16 SBK2 BMP6 CCL14 APOL3 IFI27 TXNDC5 TAF1D HHEX GIMAP8 CCRL2 AP000435.3 CAVIN2 EGFL7 MBL2 GNGT2 OR10V2P TNFSF18 OR13K1P ENG TFEC RABGGTB
RIPK3 ICAM2 THBD GRAP MCAM CHCHD2P7 ABI3 APLN ESAM MYCLP2 DIPK2B RBPJP7 RP11-934B9.3 ERG SH3TC1 EMCN CCNL1 ADGRF5 MPZL2 ARHGDIB NPR1 ANKRD26P1 CASP12 FLI1 RP11-494O16.3
AP000445.1 PEAR1 CARD11 MMRN2 GIMAP4 RP3-341D10.1 CPA3 RP11-139F4.2 DHH TRPV2 CD34 HCLS1 ANGPTL4 TGFBR2 ITM2A THBS1 ADAM15 PHETA2 BST2 PVR SLC17A9 KDR CCN2 RP5-875O13.7 ZBTB45P2
TEK RP4-581F12.1 FZD4 IGKV1D-13 PARP10 GATA2 OASL KLRG2 PRR29 PAMR1 CRIPTOP7 CD3E TNFRSF14 RP11-753B7.2 KRT19P1 AFAP1L1 TINAGL1 OR14I1 HLA-E CTSZ FAM43A GIPC3 EPSTI1 ADGRG6 PLXND1
PLSCR4 SOX18 EPAS1 TMEM204 PTPRB MMP1 HES7 RASIP1 SQOR PGC SGK1 RP3-407E4.4 TNFSF4 GAPDHP38 ANKRD1 VWFP1 RHOB ITGA5 CASP4 S1PR3 HHIP VSIR MMP10 WDR31 ITGB3
TRIM6-TRIM34 TLR4 ARRDC2 CALCRL GKN1 CRIM1 DYSF RP11-140L24.4 PRKCH C1QTNF5 FLT1 PDGFB ITPR3 TSPAN1 LRRC32 RP11-137L10.5 LY6E ACSL5 CXCL1 MT1E SPDYE19P IGHA2 GBP2 IGFBP7 BOK
TMBIM1 HYAL2 IFITM1 NTN4 LGALS9 RGCC MMRN1 CD9 COX6A2 TSC22D4 BTC CSRP1 PGAM2 CYP27A1 KRT18P20 PAPSS2 MTND1P16 CXCL8 GIMAP7 F13B NMNAT1P2 CH17-60O17.7 RP11-119H12.3 MPL PCDHGB1
SEMA3F ARHGAP4 CD109 RAMP2 KLF2 TGM2 HIP1R FKBP1A AC009133.22 AMTN ECE1 FGD5 CD59 CLCA1 PLA1A PROCR KRT8P46 TMC5 GJA4 TRIM47 OAS2 MAF1 AGT HLA-C LINC02881
A4GALT IGKV1-6 KCTD9P1 HHATL PGF TJP2 MSN IL4R SCARF1 FCGRT RP11-400G3.5 CDC42EP1 DHX58 OR51B2 SIPA1 GPR37L1 GADD45B GSN HSPG2 TPP1 DEPP1 MYO7B C1orf162 BSG SHISA4
CLIC4 LIPF RNASE1 TMIGD3 MT2A SLC29A1 HLA-A SOX17 APLNR STOM TM4SF1 RP11-402P6.15 LINGO3 TTYH2 HNRNPCL3 OVOL2 NAALADL1 RAB5C PCDH1 RNF144B TDRD10 RP11-693N9.2 NDUFS7 TNS2 ICAM1
CDSN OPLAH CLDN5 ISG15 SUMO2P6 MEDAG NHERF2 SPRR2D RASL12 DKK1 RP11-166B2.9 RP11-680G24.7 RP11-958N24.4 NUCB1 NGB CCL19 CD74 HSPA2 FAXDC2 DUOXA1 FES FLNB SLFN11 PNPLA6 MRPL42P3
